Organism: Homo sapiens
Source: miEAA, GO Annotations indirect mature

microRNAs (161):
hsa-miR-4738-3p, hsa-miR-10a-5p, hsa-miR-106a-5p, hsa-miR-4640-5p, hsa-miR-6747-3p, hsa-miR-4295, hsa-miR-186-3p, hsa-miR-4726-5p, hsa-miR-1184, hsa-miR-520c-3p, hsa-miR-3666, hsa-let-7g-3p, hsa-miR-6840-3p, hsa-miR-302b-3p, hsa-miR-301a-3p, hsa-miR-570-3p, hsa-miR-16-5p, hsa-miR-125a-3p, hsa-miR-20b-5p, hsa-miR-6790-3p, hsa-miR-4705, hsa-miR-148a-3p, hsa-miR-515-5p, hsa-miR-520e-3p, hsa-miR-509-5p,
hsa-miR-640, hsa-miR-4731-5p, hsa-let-7d-5p, hsa-miR-4793-5p, hsa-miR-1307-3p, hsa-miR-4418, hsa-miR-3619-3p, hsa-miR-519d-3p, hsa-miR-192-5p, hsa-miR-6853-5p, hsa-miR-1915-3p, hsa-miR-126-5p, hsa-miR-302d-3p, hsa-miR-20a-5p, hsa-miR-454-3p, hsa-let-7f-5p, hsa-miR-372-3p, hsa-let-7g-5p, hsa-miR-6512-3p, hsa-miR-5089-5p, hsa-miR-6787-3p, hsa-miR-98-5p, hsa-miR-373-3p, hsa-miR-548at-3p, hsa-miR-4777-3p,
hsa-miR-103b, hsa-let-7c-3p, hsa-miR-6890-3p, hsa-miR-125a-5p, hsa-miR-6509-5p, hsa-miR-6821-3p, hsa-miR-125b-5p, hsa-miR-519e-5p, hsa-miR-510-3p, hsa-miR-520d-3p, hsa-miR-17-5p, hsa-miR-548aq-3p, hsa-miR-378a-5p, hsa-miR-590-3p, hsa-miR-6506-5p, hsa-miR-764, hsa-miR-331-5p, hsa-miR-335-3p, hsa-miR-451a, hsa-miR-302a-3p, hsa-miR-5197-5p, hsa-miR-34a-5p, hsa-miR-6720-5p, hsa-miR-1277-3p, hsa-miR-6504-3p,
hsa-miR-520a-3p, hsa-miR-4678, hsa-miR-4284, hsa-miR-4722-3p, hsa-miR-4638-5p, hsa-miR-520b-3p, hsa-miR-495-3p, hsa-miR-526b-3p, hsa-miR-215-5p, hsa-miR-4753-3p, hsa-miR-4735-5p, hsa-miR-202-3p, hsa-miR-93-5p, hsa-miR-1537-3p, hsa-miR-548x-3p, hsa-miR-214-3p, hsa-miR-6511b-3p, hsa-miR-519d-5p, hsa-miR-653-5p, hsa-miR-130a-3p, hsa-miR-520h, hsa-miR-5695, hsa-miR-548ah-3p, hsa-miR-6727-3p, hsa-miR-548ae-3p,
hsa-miR-4726-3p, hsa-let-7i-5p, hsa-miR-301b-3p, hsa-miR-6508-3p, hsa-miR-23a-3p, hsa-miR-4330, hsa-miR-630, hsa-miR-619-5p, hsa-miR-4775, hsa-miR-152-3p, hsa-miR-6809-3p, hsa-miR-302e, hsa-miR-148b-3p, hsa-miR-146a-5p, hsa-miR-34c-5p, hsa-miR-548j-3p, hsa-miR-6854-5p, hsa-miR-6807-5p, hsa-miR-3614-3p, hsa-miR-219a-1-3p, hsa-miR-5582-3p, hsa-miR-130b-3p, hsa-miR-216a-5p, hsa-miR-6736-3p, hsa-miR-221-5p,
hsa-let-7b-5p, hsa-miR-5589-5p, hsa-miR-5680, hsa-miR-6833-3p, hsa-miR-6511a-3p, hsa-miR-4795-3p, hsa-miR-520g-3p, hsa-let-7c-5p, hsa-miR-4529-5p, hsa-miR-4695-3p, hsa-miR-4438, hsa-miR-4500, hsa-miR-6849-3p, hsa-let-7a-5p, hsa-miR-5688, hsa-miR-6764-5p, hsa-miR-6741-3p, hsa-miR-34b-3p, hsa-miR-302c-3p, hsa-miR-512-3p, hsa-miR-7156-3p, hsa-miR-124-3p, hsa-miR-1292-3p, hsa-miR-1304-3p, hsa-miR-548ay-3p,
hsa-miR-548am-3p, hsa-let-7e-5p, hsa-miR-106b-5p, hsa-miR-509-3-5p, hsa-miR-4458, hsa-miR-3934-5p, hsa-miR-2052, hsa-miR-26b-5p, hsa-miR-7151-3p, hsa-miR-548aj-3p, hsa-miR-4768-5p

microRNA set: positive regulation of activation of Janus kinase activity (GO:0010536)
